ZNF814 (zinc finger protein 814)
Homo sapiens, ChEA3, ARCHS4 co-expression library

Content: the 300 genes whose expression follows the factor's most closely across public RNA-seq samples

Co-expressed genes (300):
MSANTD1, TMEM239, GRK4, CRPPA, SRGAP3, HTT, WTIP, RPS6KA5, MPV17L, PROSER3, ZNF587, IL10RB, SLC35E3, CA5A, SLC1A6, FAM221A, RILPL1, RPAP2, ZNF850, ZBTB8B, ZNF891, MYLK3, ZNF793, CCDC122, ACOT11,
PCBD2, ZNF713, KIR3DX1, TMEM213, INTU, PEX26, MCF2L2, CFAP69, FRK, APH1A, ZNF556, TCF23, TMEM212, ZNF562, POLR2J3, TAF8, NANOG, GANAB, CLN5, LRRC57, ZNF431, NPFFR1, ARHGAP42P4, ASB3, SZRD1,
AP4S1, WDPCP, ADAMTSL3, ZNF8, TSLIG3C, FAM228B, OLA1P3, TIGD1, ZNF506, SDF4, PCDHA4, GABPB2, CYSLTR1, RAB5C, GTF2IRD2, GLB1L3, MIPOL1, CCDC125, ORC4, HTN1, ZBTB8A, TRIM73, CNKSR3, ISY1-RAB43, PMS1,
PKD1L2, U2AF2, SNX29P2, AGO3, LRRC59, ZNF445, SFXN2, HCAR1, SEC61A1, RNFT2, RAB35, NUDT6, TLCD2, SHISA9, SPRYD4, ZNF774, PRPF19, TOR1AIP2, RAB1B, ZBTB25, ATXN3, HELB, KIAA1328, HDGF, FSIP2,
EIF4H, NELFB, ODF2L, FCSK, GNB1, YKT6, NUCB1, BAG6, CHMP4B, P4HB, ASTN2, CFAP92, SLC35A3, GNB2, RASEF, TCEANC2, USP5, INO80C, TRAF7, ATXN7L3, BCAS4, ZNF320, RGS12, SPATA6L, SCAND2P,
ATP9B, GEMIN6, OR7D2, EIF4E, EXOSC6, MDM4, ZNF665, ZNF382, C5AR2, ZNF26, MMS22L, UPF1, MTO1, PRKCSH, ZNF969P, MOGS, P2RX5-TAX1BP3, HNRNPA1P54, AKR1B15, WDR1, ASPA, ZNF785, GALR1, NFE2L1, METTL21A,
CATSPERG, SLC25A16, GRINA, XPNPEP3, FGF13, NMNAT1, DMAC2L, ZNF674, AKT1, MORN3, PKM, ZNF829, PTPA, MGAT4B, FAM168B, AASDHPPT, TRIM72, SLC27A5, ZNF37BP, RAD23B, ACBD7, ZNF670-ZNF695, LYRM7, SFT2D2, ZNF716,
MINK1, MRPL42, ZNF519, TMEM192, ZNF554, LASP1, CENPB, TMEM182, SH2D3A, FLII, TMEM266, IZUMO2, CA5B, ZNF121, FAM227A, DNMT3A, PPP5D1P, OPA3, KCNB1, LAMP1, ABCA9, AP1S1, TPD52L2, ADAM32, SMAD2,
ARF3, HYPK, ZNF37A, EIF4G1, OPRD1, SPIRE2, CCDC30, ZFP42, CCDC150, FOXL2NB, ZNF557, NXNL2, KIF6, ZNF70, NACC1, GPR137C, GTF2IP7, GADL1, GK5, GSTO2, ZNF383, LCLAT1, POU5F2, SULT1B1, TUT4,
ZBTB3, DRAXIN, HINFP, ADGRD2, TOGARAM2, CTDNEP1, TMED9, FBXL18, EEF2, CFAP54, DNAJC5, CCDC169, NR6A1, HNRNPUL2-BSCL2, PGBD4, PLA2G4C, KCNV1, CSPG4P12, ZNF471, CCDC90B, PSMD3, MRPS17P1, LINC02210, HNRNPL, TEX9,
LHFPL5, PPP1R9B, COX18, RBM28, PTGR2, INPPL1, NEDD4, SCLY, HNRNPUL1, PSPN, CYB5R5, BSG, FAM120A, ZNF605, BLOC1S6, TAOK2, PES1, PCSK7, PAAF1, MFN2, PPP6R1, XKR9, FBXO15, CRX, ZSCAN30,
PCDHB1, LRIG2, HYKK, NOL9, ZDHHC15, EFCAB12, TMC2, EFCAB6, RPGRIP1L, HDLBP, ZC3H12D, RPP14, PRKACA, ZNF667, PRRC2A, IRAK1, NUGGC, MPLKIP, SACK1F, BLTP2, CLPTM1, TMEM105, YBX1, MORC4, KDM5C
